Organism: Xenopus laevis
Source: Gene Ontology annotations
Aspect: biological process
Evidence codes: ISS sequence or structural similarity

Genes annotated directly (1):
- flcn.S (folliculin S homeolog): acts upstream of or within, ISS

GO term: negative regulation of ERK1 and ERK2 cascade
Any process that stops, prevents, or reduces the frequency, rate or extent of signal transduction mediated by the ERK1 and ERK2 cascade.
Identifier: GO:0070373
Synonyms: down regulation of ERK1 and ERK2 cascade; down-regulation of ERK1 and ERK2 cascade; downregulation of ERK1 and ERK2 cascade; negative regulation of ERK1 and ERK2 signaling pathway; negative regulation of ERK1 and ERK2 signalling pathway; negative regulation of ERK1/2 cascade
Parent terms: is a negative regulation of MAPK cascade; is a regulation of ERK1 and ERK2 cascade
Regulates: negatively regulates ERK1 and ERK2 cascade
